Relations of Homo sapiens GAGE12E in curated interaction databases, through Pathway Commons

GAGE12E interacts with GMCL1 (IntAct/BioGRID) [PMID 25416956]; GMCL2 (IntAct/BioGRID) [PMID 25416956].